Organism: Mus musculus
Source: Mouse Genome Informatics, Mammalian Phenotype annotations of single-gene genotypes

Genes whose perturbation gives this phenotype (1):
- Magee2 (MAGE family member E2): Magee2<em1(IMPC)Wtsi>/Y PMID:34464968

Phenotype: increased pons size
increased size of or number of the nerve fibers in the pons
Identifier: MP:0020534
Synonyms: enlarged pons
Parent terms: is a abnormal pons size
